Organism: Candida albicans SC5314
Source: Gene Ontology annotations
Aspect: biological process
Evidence codes: IBA biological aspect of ancestor

Genes annotated directly (1):
- CAALFM_C500280CA (ribonuclease): involved in, IBA

GO term: apoptotic DNA fragmentation
The cleavage of DNA during apoptosis, which usually occurs in two stages: cleavage into fragments of about 50 kbp followed by cleavage between nucleosomes to yield 200 bp fragments.
Identifier: GO:0006309
Synonyms: DNA catabolic process during apoptosis; DNA catabolism during apoptosis; DNA fragmentation involved in apoptotic nuclear change; endonucleolytic DNA catabolic process involved in apoptosis
Parent terms: is a DNA catabolic process; part of apoptotic nuclear changes
